GO term: phosphoprotein binding
Species: Sus scrofa
Database: Gene Ontology annotations
Description: Binding to a phosphorylated protein.
Identifier: GO:0051219
Synonyms: phosphorylated protein binding
Parent terms: is a protein binding
Child terms with annotated genes: protein phosphorylated amino acid binding (50)
Aspect: molecular function
Evidence codes: IEA electronic annotation; ISS sequence or structural similarity

Genes annotated directly (1):
- LRP11 (LDL receptor related protein 11): enables, ISS; IEA

Genes annotated directly: enables, IEA (29):
- APTX (aprataxin)
- ARR3 (arrestin 3)
- BBS1 (Bardet-Biedl syndrome 1)
- CBX4 (chromobox 4)
- DPYS (dihydropyrimidinase)
- DPYSL3 (dihydropyrimidinase like 3)
- GPRIN1 (G protein regulated inducer of neurite outgrowth 1)
- IGF2R (insulin like growth factor 2 receptor)
- MEN1 (menin 1)
- MID1 (midline 1)
- MID2 (midline 2)
- MTOR (mechanistic target of rapamycin kinase)
- PAFAH1B1 (platelet activating factor acetylhydrolase 1b regulatory subunit 1)
- PHF6 (PHD finger protein 6)
- PIH1D1 (PIH1 domain containing 1)
- PIN1 (peptidylprolyl cis/trans isomerase, NIMA-interacting 1)
- PLAT (plasminogen activator, tissue type)
- RB1 (RB transcriptional corepressor 1)
- RRAGA (Ras related GTP binding A)
- SAG (S-antigen visual arrestin)
- SNCA (synuclein alpha)
- SRC (SRC proto-oncogene, non-receptor tyrosine kinase)
- TBK1 (TANK binding kinase 1)
- THRAP3 (thyroid hormone receptor associated protein 3)
- TOX3 (TOX high mobility group box family member 3)
- TRPV1 (transient receptor potential cation channel subfamily V member 1)
- UBASH3B (ubiquitin associated and SH3 domain containing B)
- URI1 (URI1 prefoldin like chaperone)
- ZDHHC18 (zinc finger DHHC-type palmitoyltransferase 18)

Further genes annotated to more specific terms (49):
CBLC SH2D3C RASA1 CRK BCAR3 PIK3R2 LCK FBXW7 CRKL SHD NEDD4 CBL YWHAZ FGR ABL2 SHC1 PCIF1 BTRC SLA2 SYK GRAP PTPN3 HCK PTPN6 ABL1
SH2D3A YES1 SCAF8 GRAP2 IRS1 PTPN11 MAPK3 SHF SAMSN1 SHB CBLB VAV1 LEO1 VAV2 PTPN5 PIK3R1 PIK3R3 SHE PLCG2 RTF1 SCAF4 SHC3 STAP1 LDLRAP1
